MRTFB (Homo sapiens): relations recorded in MSigDB transcription factor motif sets

MRTFB has its expression controlled by NRF1; SP1; TCF3.